Organism: Drosophila melanogaster
Source: FlyEnrichr library GO Biological Process GeneRIF
Set type: genes linked to the term through PubMed papers that mention both

Genes (20):
Rbfox1 N shrb dx WASp Mef2 Rme-8 Him Arp2 amx dom Arp3 e(r) Sirt1 Delta Su(H) E(spl)m8-HLH mib2 glec CoRest

Gene set: positive regulation of Notch signaling pathway (GO:0045747)
